GO term: axon terminus
Species: Sus scrofa
Database: Gene Ontology annotations
Description: Terminal inflated portion of the axon, containing the specialized apparatus necessary to release neurotransmitters. The axon terminus is considered to be the whole region of thickening and the terminal button is a specialized region of it.
Identifier: GO:0043679
Synonyms: axon terminal; nerve ending
Parent terms: is a neuron projection terminus; is a presynapse; part of distal axon
Child terms with annotated genes: terminal bouton (25); calyx of Held (7); cone cell pedicle (1)
Aspect: cellular component
Evidence codes: IBA biological aspect of ancestor; IEA electronic annotation

Genes annotated directly: located in, IEA (12):
GAD1, KCNA1, KCNA6, PRRT2, ROR1, SLC1A1, SLC4A10, SLC6A3, SLC8A3, SLC9A6, TANC1, TPBG

Genes annotated directly: is active in, IBA (9):
KCNC1, KCNC2, KCNC3, KCNC4, NPFF, NTRK2, NTS, SNCA, SNCG

Further genes annotated to more specific terms (30):
AAK1, ACTB, ACTG1, AP1S1, AP3D1, CALB2, CPLX1, CPLX2, CPLX3, CPLX4, ITSN1, LRRK2, MICAL1, NAPA, NAPB, OPHN1, PRKCG, PRSS12, RAB3A, RAB5A, SCGN, SLC18A1, SLC18A2, SLC18A3, SLC32A1,
SYP, TNN, TSPOAP1, UNC13A, UNC13C
